# MP_DECREASED_IGG2A_LEVEL

Organism: Mus musculus
Source: MSigDB 2026.2.Mm, Mammalian Phenotype Ontology

less than normal immunoglobulin class G2a level

Members (81):
- Pou2af1 (POU domain, class 2, associating factor 1)
- Il6st (interleukin 6 signal transducer)
- Icosl (icos ligand)
- Cd274 (CD274 antigen)
- Tlr7 (toll-like receptor 7)
- Fcer1g (Fc receptor, IgE, high affinity I, gamma polypeptide)
- Cr2 (complement receptor 2)
- Il23a (interleukin 23, alpha subunit p19)
- Retnlb (resistin like beta)
- Rasgrp3 (RAS, guanyl releasing protein 3)
- Tnf (tumor necrosis factor)
- Sppl2a (signal peptide peptidase like 2A)
- Bcl3 (B cell leukemia/lymphoma 3)
- Rcan1 (regulator of calcineurin 1)
- Dusp4 (dual specificity phosphatase 4)
- Tnfsf15 (tumor necrosis factor (ligand) superfamily, member 15)
- Atf3 (activating transcription factor 3)
- Pax5 (paired box 5)
- Itfg2 (integrin alpha FG-GAP repeat containing 2)
- Gimap5 (GTPase, IMAP family member 5)
- Fnip1 (folliculin interacting protein 1)
- Map4k3 (mitogen-activated protein kinase kinase kinase kinase 3)
- Syk (spleen tyrosine kinase)
- Rel (Rel proto-oncogene, NFKB subunit)
- Nfkb2 (nuclear factor of kappa light polypeptide gene enhancer in B cells 2, p49/p100)
- Rftn1 (raftlin lipid raft linker 1)
- Cd79a (CD79A antigen (immunoglobulin-associated alpha))
- Siglecg (sialic acid binding Ig-like lectin G)
- Cd36 (CD36 molecule)
- Card11 (caspase recruitment domain family, member 11)
- Lta (lymphotoxin A)
- Tarm1 (T cell-interacting, activating receptor on myeloid cells 1)
- Bcl6 (B cell leukemia/lymphoma 6)
- Sh2d1a (SH2 domain containing 1A)
- Ifngr1 (interferon gamma receptor 1)
- Tnfrsf13c (tumor necrosis factor receptor superfamily, member 13c)
- Irf2 (interferon regulatory factor 2)
- Ticam1 (TIR domain containing adaptor molecule 1)
- Ptgs2 (prostaglandin-endoperoxide synthase 2)
- Tnfrsf9 (tumor necrosis factor receptor superfamily, member 9)
- Gcnt3 (glucosaminyl (N-acetyl) transferase 3, mucin type)
- Hoxc4 (homeobox C4)
- Spib (Spi-B transcription factor (Spi-1/PU.1 related))
- Cd83 (CD83 antigen)
- Cd19 (CD19 antigen)
- Sash3 (SAM and SH3 domain containing 3)
- Ripk2 (receptor (TNFRSF)-interacting serine-threonine kinase 2)
- Pdcd1lg2 (programmed cell death 1 ligand 2)
- Ifng (interferon gamma)
- Skap2 (src family associated phosphoprotein 2)
- Ltb (lymphotoxin B)
- Icos (inducible T cell co-stimulator)
- Aicda (activation-induced cytidine deaminase)
- Cd180 (CD180 antigen)
- Npy1r (neuropeptide Y receptor Y1)
- Tyk2 (tyrosine kinase 2)
- Atm (ataxia telangiectasia mutated)
- Mybl1 (Myb proto-oncogene like 1)
- Hax1 (HCLS1 associated X-1)
- Klra8 (killer cell lectin-like receptor, subfamily A, member 8)
- Rnf168 (ring finger protein 168)
- Ifnar2 (interferon (alpha and beta) receptor 2)
- Cxcl10 (C-X-C motif chemokine ligand 10)
- Cd40 (CD40 antigen)
- Tnfaip8l2 (tumor necrosis factor, alpha-induced protein 8-like 2)
- Ighm (immunoglobulin heavy constant mu)
- Il17a (interleukin 17A)
- Pik3cd (phosphatidylinositol-4,5-bisphosphate 3-kinase catalytic subunit delta)
- Tnfsf13 (tumor necrosis factor (ligand) superfamily, member 13)
- Cd28 (CD28 antigen)
- Glt8d2 (glycosyltransferase 8 domain containing 2)
- Bach2 (BTB and CNC homology, basic leucine zipper transcription factor 2)
- Cd207 (CD207 antigen)
- Itpkb (inositol 1,4,5-trisphosphate 3-kinase B)
- Vav1 (vav guanine nucleotide exchange factor 1)
- Mavs (mitochondrial antiviral signaling protein)
- Il25 (interleukin 25)
- Pvr (poliovirus receptor)
- Dhrs4 (dehydrogenase/reductase 4)
- Zfp574 (zinc finger protein 574)
- Il21r (interleukin 21 receptor)

Exact source: MP:0008496
